inviable vegetative cell, abnormal cell shape, normal cell size
Schizosaccharomyces pombe, PomBase single-locus phenotype annotations

A cell phenotype in which a cell is inviable, cell shape is altered, and cell size remains normal, in the vegetative growth phase of the life cycle.

Identifier: FYPO:0001511
Synonyms: inviable, abnormal cell shape, normal cell size during vegetative growth; lethal; vegetative cell, abnormal cell shape, normal cell size
Parent terms: is a vegetative cell, abnormal cell shape, normal cell size; is a inviable vegetative cell with abnormal cell shape
Child terms with annotated genes: inviable normal volume spheroid vegetative cell (48); inviable normal volume septated spheroid vegetative cell (3); inviable vacuolated vegetative cell, abnormal cell shape, normal cell size (3); inviable after spore germination, multiple cell divisions, abnormal cell shape, normal cell size (17)

Genes whose perturbation gives this phenotype (132):
- lcp5 (U3 snoRNP-associated protein Lcp5): lcp5delta (deletion, microscopy) PMID:23697806
- lid2 (Lid2 complex histone demethylase subunit Lid2): lid2delta (deletion, microscopy) PMID:23697806
- nse3 (Smc5-6 complex non-SMC MAGE family subunit Nse3): nse3delta (deletion, microscopy) PMID:23697806
- prp2 (U2 small nuclear RNA auxiliary factor small subunit, U2AF-59): prp2delta (deletion, microscopy) PMID:23697806
- pmm1 (phosphomannomutase Pmm1): pmm1delta (deletion, microscopy) PMID:23697806
- utp15 (U3 snoRNP protein Utp15): utp15delta (deletion, microscopy) PMID:23697806
- fap7 (nucleoside-triphosphatase): fap7delta (deletion, microscopy) PMID:23697806
- iba57 (iron-sulfur cluster biogenesis IBA57-like protein): iba57delta (deletion, microscopy) PMID:23697806
- psf2 (GINS complex subunit Psf2): psf2delta (deletion, microscopy) PMID:23697806
- cut4 (anaphase-promoting complex platform subcomplex scaffold subunit Apc1): cut4delta (deletion, microscopy) PMID:23697806
- nse1 (Smc5-6 complex ubiquitin-protein ligase E3 subunit Nse1): nse1delta (deletion, microscopy) PMID:23697806
- rpc17 (DNA-directed RNA polymerase III subunit Rpc17): rpc17delta (deletion, microscopy) PMID:23697806
- rrn7 (RNA polymerase I general transcription initiation factor subunit Rrn7): rrn7delta (deletion, microscopy) PMID:23697806
- apc2 (anaphase-promoting complex cullin family subunit Apc2): apc2delta (deletion, microscopy) PMID:23697806
- mrs6 (Rab geranylgeranyltransferase escort protein): mrs6delta (deletion, microscopy) PMID:23697806
- hem13 (coproporphyrinogen III oxidase): hem13delta (deletion, microscopy) PMID:23697806
- alp5 (chromatin-remodeling complex subunit Arp4): alp5delta (deletion, microscopy) PMID:23697806
- prp45 (mRNA splicing protein Prp45): prp45delta (deletion, microscopy) PMID:23697806
- red5 (zinc finger CCCH domain-containing protein): red5delta (deletion, microscopy) PMID:23697806
- psf3 (GINS complex subunit Psf3): psf3delta (deletion, microscopy) PMID:23697806
- trz1 (3' tRNA-processing endonuclease tRNAse Z L2 Trz1): trz1delta (deletion, microscopy) PMID:23697806
- mal2 (kinetochore protein mal2): mal2delta (deletion, microscopy) PMID:23697806
- fta3 (CENP-H-like protein Fta3): fta3delta (deletion, microscopy) PMID:23697806
- cca1 (tRNA nucleotidyltransferase): cca1delta (deletion, microscopy) PMID:23697806
- rib5 (riboflavin synthase Rib5): rib5delta (deletion, microscopy) PMID:23697806
- cdc42 (Rho family GTPase Cdc42): cdc42delta (deletion, microscopy) PMID:23697806
- rfc3 (DNA replication factor C complex subunit Rfc3): rfc3delta (deletion, microscopy) PMID:23697806
- rft1 (Man5GlcNac2-PP-Dol translocation protein Rft1): rft1delta (deletion, microscopy) PMID:23697806
- mis15 (kinetochore protein Mis15): mis15delta (deletion, microscopy) PMID:23697806
- ssl3 (cohesin loading factor Ssl3): ssl3delta (deletion, microscopy) PMID:23697806
- sfb3 (COPII-coated vesicle-associated protein Sfb3): sfb3delta (deletion, microscopy) PMID:23697806
- mis17 (kinetochore protein Mis17): mis17delta (deletion, microscopy) PMID:23697806
- rpl301 (60S ribosomal protein L3): rpl301delta (deletion, microscopy) PMID:23697806
- orc5 (origin recognition complex subunit Orc5): orc5delta (deletion, microscopy) PMID:23697806
- phf1 (PHD finger domain-containing protein Phf1): phf1delta (deletion, microscopy) PMID:23697806
- grc3 (polynucleotide kinase Grc3): grc3delta (deletion, microscopy) PMID:23697806
- ksg1 (serine/threonine protein kinase Ksg1): ksg1delta (deletion, microscopy) PMID:23697806
- nop10 (snoRNP complex protein): nop10delta (deletion, microscopy) PMID:23697806
- mtr3 (exosome complex component mtr3): mtr3delta (deletion, microscopy) PMID:23697806
- apc10 (anaphase-promoting complex substrate recognition subunit Apc10): apc10delta (deletion, microscopy) PMID:23697806
- mst1 (histone acetyltransferase, KAT5 family Mst1): mst1delta (deletion, microscopy) PMID:23697806
- SPOM_SPBC1348.06C (Vel1p domain-containing protein): SPBC1348.06cdelta (deletion, microscopy) PMID:23697806
- nup211 (nucleoporin nup211): nup211delta (deletion, microscopy) PMID:23697806
- prp12 (U2 snRNP-associated protein): prp12delta (deletion, microscopy) PMID:23697806
- bfr2 (traub family ribosome biogenesis protein): bfr2delta (deletion, microscopy) PMID:23697806
- vph2 (V-ATPase assembly protein): vph2delta (deletion, microscopy) PMID:23697806
- lsm5 (U6 snRNP-associated protein Lsm5): lsm5delta (deletion, microscopy) PMID:23697806
- sld5 (GINS complex subunit Sld5): sld5delta (deletion, microscopy) PMID:23697806
- smc5 (Smc5-6 complex SMC P-loop ATPase subunit Smc5): smc5delta (deletion, microscopy) PMID:23697806
- ret2 (coatomer delta subunit Ret2): ret2delta (deletion, microscopy) PMID:23697806
- naa10 (NatA N-acetyltransferase complex catalytic subunit Naa10): naa10delta (deletion, microscopy) PMID:23697806
- hem4 (uroporphyrinogen-III synthase Ups): hem4delta (deletion, microscopy) PMID:23697806
- rad60 (DNA repair protein, SUMO-related Rad60): rad60delta (deletion, microscopy) PMID:23697806
- erg24 (C-14 sterol reductase Erg24): erg24delta (deletion, microscopy) PMID:23697806
- mis4 (adherin Mis4): mis4delta (deletion, microscopy) PMID:23697806
- sfc6 (transcription factor TFIIIC subunit Sfc6): sfc6delta (deletion, microscopy) PMID:23697806
- uap56 (TREX complex subunit, ATP-dependent RNA helicase Uap56): uap56delta (deletion, microscopy) PMID:23697806
- mis6 (centromere connector protein mis6): mis6delta (deletion, microscopy) PMID:23697806
- lip5 (lipoic acid synthetase Lip5): lip5delta (deletion, microscopy) PMID:23697806
- dhx37 (ATP-dependent RNA helicase Dhr1): dhx37delta (deletion, microscopy) PMID:23697806
- taf10 (SAGA complex/transcription factor TFIID complex subunit Taf10): taf10delta (deletion, microscopy) PMID:23697806
- sds22 (serine/threonine protein phosphatase PP1 regulatory subunit Sds22): sds22delta (deletion, microscopy) PMID:23697806
- top3 (DNA topoisomerase III): top3delta (deletion, microscopy) PMID:23697806
- mak5 (ATP-dependent RNA helicase Mak5): mak5delta (deletion, microscopy) PMID:23697806
- tfa1 (transcription factor TFIIE subunit Tfa1): tfa1delta (deletion, microscopy) PMID:23697806
- mis12 (MIS12/MIND complex Mis12): mis12delta (deletion, microscopy) PMID:23697806
- usp101 (U1 snRNP-associated protein Usp101): usp101delta (deletion, microscopy) PMID:23697806
- cut9 (anaphase-promoting complex TPR lobe subcomplex subunit Cut9/Apc6): cut9delta (deletion, microscopy) PMID:23697806
- cut20 (anaphase-promoting complex platform subcomplex scaffold WD repeat subunit Apc4/Cut20): cut20delta (deletion, microscopy) PMID:23697806
- bet4 (Rab geranylgeranyltransferase alpha subunit): bet4delta (deletion, microscopy) PMID:23697806
- rfc5 (DNA replication factor C complex subunit Rfc5): rfc5delta (deletion, microscopy) PMID:23697806
- orc6 (origin recognition complex subunit Orc6): orc6delta (deletion, microscopy) PMID:23697806
- zpr1 (EF-1 alpha-binding zinc finger protein Zpr1): zpr1delta (deletion, microscopy) PMID:23697806
- urb2 (ribosome biogenesis protein Urb2): urb2delta (deletion, microscopy) PMID:23697806
- smc6 (Smc5-6 complex SMC P-loop ATPase subunit Smc6): smc6delta (deletion, microscopy) PMID:23697806
- fta1 (kinetochore protein fta1): fta1delta (deletion, microscopy) PMID:23697806
- erg7 (lanosterol synthase Erg7): erg7delta (deletion, microscopy) PMID:23697806
- urb1 (ribosome biogenesis protein Urb1): urb1delta (deletion, microscopy) PMID:23697806
- erg11 (sterol 14-demethylase): erg11delta (deletion, microscopy) PMID:23697806
- psm3 (cohesin subunit Psm3): psm3delta (deletion, microscopy) PMID:23697806
- ino80 (chromatin-remodeling ATPase Ino80): ino80delta (deletion, microscopy) PMID:23697806
- fes1 (Hsp70 nucleotide exchange factor): fes1delta (deletion, microscopy) PMID:23697806
- mis14 (MIS12/MIND complex Mis14/Nsl1): mis14delta (deletion, microscopy) PMID:23697806
- msi2 (cleavage factor complex subunit): msi2delta (deletion, microscopy) PMID:23697806
- naf1 (snoRNP assembly factor Naf1): naf1delta (deletion, microscopy) PMID:23697806
- asf1 (histone H3-H4 chaperone Asf1): asf1delta (deletion, microscopy) PMID:23697806
- cnp1 (centromere-specific histone H3 CENP-A): cnp1delta (deletion, microscopy) PMID:23697806
- usp109 (U1 snRNP-associated protein Usp109): usp109delta (deletion, microscopy) PMID:23697806
- gtr1 (Gtr1/RagA G protein Gtr1): gtr1delta (deletion, microscopy) PMID:23697806
- sfi1 (protein Sfi1): sfi1delta (deletion, microscopy) PMID:23697806
- fta7 (kinetochore protein fta7): fta7delta (deletion, microscopy) PMID:23697806
- rpl8 (60S ribosomal protein eL8): rpl8delta (deletion, microscopy) PMID:23697806
- bet5 (TRAPP complex subunit Bet5): bet5delta (deletion, microscopy) PMID:23697806
- prp40 (U1 snRNP-associated protein Prp40): prp40delta (deletion, microscopy) PMID:23697806
- slp1 (ubiquitin ligase Slp1): slp1delta (deletion, microscopy) PMID:23697806
- sdg1 (acetylase Sdg1): sdg1delta (deletion, microscopy) PMID:23697806
- erg27 (3-keto sterol reductase): erg27delta (deletion, microscopy) PMID:23697806
- orc1 (origin recognition complex subunit Orc1): orc1delta (deletion, microscopy) PMID:23697806
- apc13 (anaphase-promoting complex TPR lobe accessory factor Apc13): apc13delta (deletion, microscopy) PMID:23697806
- rpl701 (RNase MRP subunit, ribosomal protein L7-like Rpl701): rpl701delta (deletion, microscopy) PMID:23697806
- tel2 (TTT co-chaperone complex LRR repeat subunit Tel2): tel2delta (deletion, microscopy) PMID:23697806
- cnl2 (centromere localized protein Cnl2): cnl2delta (deletion, microscopy) PMID:23697806
- sim4 (kinetochore protein sim4): sim4delta (deletion, microscopy) PMID:23697806
- esf2 (U3 snoRNP-associated protein Esf2): esf2delta (deletion, microscopy) PMID:23697806
- gpi10 (pig-B family GPI synthesis protein): gpi10delta (deletion, microscopy) PMID:23697806
- ppc1 (phosphopantothenate-cysteine ligase): ppc1delta (deletion, microscopy) PMID:23697806
- dpm2 (dolichol-phosphate mannosyltransferase regulatory subunit Dpm2): dpm2delta (deletion, microscopy) PMID:23697806
- rrn11 (RNA polymerase I transcription factor subunit Rrn11): rrn11delta (deletion, microscopy) PMID:23697806
- nnk1 (serine/threonine protein kinase Nnk1): nnk1delta (deletion, microscopy) PMID:23697806
- dfr1 (dihydrofolate reductase/ lysophospholipase fusion protein Dfr1): dfr1delta (deletion, microscopy) PMID:23697806
- cft2 (mRNA processing protein Cft2): cft2delta (deletion, microscopy) PMID:23697806
- rpa49 (DNA-directed RNA polymerase I complex subunit Rpa49): rpa49delta (deletion, microscopy) PMID:23697806
- psf1 (GINS complex subunit Psf1): psf1delta (deletion, microscopy) PMID:23697806
- hub1 (ubiquitin-like protein modifier Hub1): hub1delta (deletion, microscopy) PMID:23697806
- spc25 (Ndc80 complex subunit Spc25): spc25delta (deletion, microscopy) PMID:23697806
- nhp2 (box H/ACA snoRNP complex subunit Nhp2): nhp2delta (deletion, microscopy) PMID:23697806
- rce1 (CAAX prenyl protease): rce1delta (deletion, microscopy) PMID:23697806
- apc5 (anaphase-promoting complex platform subcomplex scaffold TPR subunit Apc5): apc5delta (deletion, microscopy) PMID:23697806
- bud32 (serine/threonine protein kinase): bud32delta (deletion, microscopy) PMID:23697806
- smg1 (Sm snRNP core protein Smg1): smg1delta (deletion, microscopy) PMID:23697806
- hxk2 (hexokinase 2): hxk2delta (deletion, microscopy) PMID:23697806
- eso1 (mitotic cohesin N-acetyltransferase/DNA polymerase eta Eso1 fusion protein): eso1delta (deletion, microscopy) PMID:23697806
- rib7 (5-amino-6-(5-phosphoribosylamino) uracil reductase): rib7delta (deletion, microscopy) PMID:23697806
- sfc3 (transcription factor TFIIIC subunit Sfc3): sfc3delta (deletion, microscopy) PMID:23697806
- tpt1 (tRNA 2'-phosphotransferase Tpt1): tpt1delta (deletion, microscopy) PMID:23697806
- nse2 (Smc5-6 complex non-SMC SUMO ligase subunit Nse2): nse2delta (deletion, microscopy) PMID:23697806
- sac3 (nuclear export factor sac3): sac3delta (deletion, microscopy) PMID:23697806
- ste11 (DNA-binding transcription factor Ste11): ste11delta (deletion, microscopy) PMID:23697806
- spc24 (protein Spc24): spc24delta (deletion, microscopy) PMID:23697806
- las1 (rixosome complex/ Las1 complex endonuclease Las1): las1delta (deletion, microscopy) PMID:23697806
- cab5 (dephospho-CoA kinase): cab5delta (deletion, microscopy) PMID:23697806
- teb1 (Myb family telomere binding protein): teb1delta (deletion, microscopy) PMID:23697806

Further genes annotated to more specific terms (68):
ucp7 mdm34 arg82 rpn9 psu1 rpf1 dys1 shk1 pbn1 pss1 atm1 kcs1 gea1 tti2 fol1 tim23 stt3 sec59 pdi1 pla1 mor2 fol2 sen2 urh2 pep3
pop8 erg6 SPOM_SPAC4H3.09 mnn9 hsp10 plp2 tnr3 mtm1 gtr2 pmo25 ndc80 cka1 krp1 mcp60 ghs2 ypt5 med14 suc1 rpb4 rpe1 cdc37 mob2 not1 knh1 nip7
ggt1 mmf1 smi1 sec26 rot1 ync13 cwg2 orb6 rtc3 pob1 aim29 sog2 met7 SPOM_SPAC806.06C nak1 bgs3 rpl2501 gup1
